PMC7674452-41598 2020 76891 MOESM1 ESM.xlsx-Enrichment Down-Reg genes-Unnamed 19
Homo sapiens, Enrichr library Rummagene signatures

Study: PMC7674452
Set type: gene sets mined from supplementary tables of open-access papers
Resource: https://rummagene.com/

Labelled down (29):
- ATP6V0A1 (ATPase H+ transporting V0 subunit a1)
- ATP6V0D1 (ATPase H+ transporting V0 subunit d1)
- ATP6V0E2 (ATPase H+ transporting V0 subunit e2)
- ATP6V1C1 (ATPase H+ transporting V1 subunit C1)
- DYNLL2 (dynein light chain LC8-type 2)
- GRIA3 (glutamate ionotropic receptor AMPA type subunit 3)
- GSTM3 (glutathione S-transferase mu 3)
- HSPA9 (heat shock protein family A (Hsp70) member 9)
- IDH3B (isocitrate dehydrogenase (NAD(+)) 3 non-catalytic subunit beta)
- KRAS (KRas proto-oncogene, GTPase)
- NDUFA5 (NADH:ubiquinone oxidoreductase subunit A5)
- NDUFA6 (NADH:ubiquinone oxidoreductase subunit A6)
- NDUFS1 (NADH:ubiquinone oxidoreductase core subunit S1)
- NDUFV2 (NADH:ubiquinone oxidoreductase core subunit V2)
- NUP50 (nucleoporin 50)
- OCRL (OCRL inositol polyphosphate-5-phosphatase)
- PI4KA (phosphatidylinositol 4-kinase alpha)
- PLCB1 (phospholipase C beta 1)
- POLR2K (RNA polymerase II, I and III subunit K)
- PPP2R5E (protein phosphatase 2 regulatory subunit B'epsilon)
- PRKACB (protein kinase cAMP-activated catalytic subunit beta)
- PSMC1 (proteasome 26S subunit, ATPase 1)
- RAB2A (RAB2A, member RAS oncogene family)
- RGS7 (regulator of G protein signaling 7)
- SH3GL2 (SH3 domain containing GRB2 like 2, endophilin A1)
- SLC18A2 (solute carrier family 18 member A2)
- SMS (spermine synthase)
- TRIM36 (tripartite motif containing 36)
- TUBB (tubulin beta class I)
